Organism: Homo sapiens
Source: Rat Genome Database disease ontology annotations
Evidence codes: IAGP association of genotype and phenotype

Genes annotated directly (1):
- MAP1B (microtubule associated protein 1B): IAGP from ClinVar PMID:25741868

Disease: Periventricular Nodular Heterotopia 5
Identifier: DOID:9004420
Synonyms: CHROMOSOME 5q14.3 DELETION SYNDROME, DISTAL; Periventricular Heterotopia associated with Chromosome 5q Deletion; PVNH5
Parent terms: is a periventricular nodular heterotopia
